GO term: eating behavior
Species: Canis lupus familiaris
Database: Gene Ontology annotations
Description: The specific behavior of an organism relating to the intake of food, any substance (usually solid) that can be metabolized by an organism to give energy and build tissue.
Identifier: GO:0042755
Synonyms: eating behaviour
Parent terms: is a feeding behavior
Child terms with annotated genes: reduction of food intake in response to dietary excess (2)
Aspect: biological process
Evidence codes: IBA biological aspect of ancestor; IEA electronic annotation

Genes annotated directly (3):
- BSX (brain specific homeobox): involved in, IBA
- HCRT (hypocretin neuropeptide precursor): involved in, IBA; IEA
- TRH (thyrotropin releasing hormone): involved in, IEA

Further genes annotated to more specific terms (2):
CNTN2, GDF15
